Organism: Homo sapiens
Source: Comparative Toxicogenomics Database

Marker or mechanism genes (7):
- ABCB11 (ATP binding cassette subfamily B member 11): PMID 18049162
- AP1S1 (adaptor related protein complex 1 subunit sigma 1): PMID 23423674
- ATP8B1 (ATPase phospholipid transporting 8B1): PMID 18379143
- EGR1 (early growth response 1): PMID 18364083, 22094456
- MAF (MAF bZIP transcription factor): PMID 20146260
- MAFG (MAF bZIP transcription factor G): PMID 20146260
- TJP2 (tight junction protein 2): PMID 24614073

Disease: Cholestasis, Intrahepatic
Identifier: MESH:D002780
